hexosyltransferase activity
Mus musculus, Gene Ontology annotations

Catalysis of the transfer of a hexosyl group from one compound (donor) to another (acceptor).

Identifier: GO:0016758
Synonyms: transferase activity, transferring hexosyl groups
Parent terms: is a glycosyltransferase activity
Child terms with annotated genes: mannosyltransferase activity (24); 1,4-alpha-glucan branching enzyme activity (1); 4-alpha-glucanotransferase activity (1); oligosaccharyl transferase activity (2); 1,4-alpha-oligoglucan phosphorylase activity (4); acetylglucosaminyltransferase activity (45); acetylgalactosaminyltransferase activity (32); galactosyltransferase activity (29); fucosyltransferase activity (11); peptidoglycan glycosyltransferase activity (1); glucuronosyltransferase activity (34); glucosyltransferase activity (23); hyaluronan synthase activity (3)
Aspect: molecular function
Evidence codes: IDA direct assay; IEA electronic annotation; ISO sequence orthology

Genes annotated directly (1):
- Large1 (LARGE xylosyl- and glucuronyltransferase 1): enables, IDA PMID:32975514; IEA; ISO

Genes annotated directly: enables, IEA (32):
Ugt8a, B3gnt7, B3galt5, B3galt9, B3gnt6, B3gnt9, A4gnt, Gltd3, Alg8, B4galnt2, Abo, B3gnt4, B3galt2, B3galt4, B3gnt2, Ggta1, B3gnt3, Glt6d2, B3galt6, B3gnt8, A4galt, Glt28d2, B3galt1, Glt6d1, Alg13,
B3galnt1, B3gnt5, B4galnt1, Alg6, B3galnt2, Gbgt1, A3galt2

Further genes annotated to more specific terms (162):
Pigyl, B4galt3, Chpf2, Dpm2, Ugt2b34, Pofut2, C1galt1, Mgat4e, Glt8d2, Tmtc4, Galnt6, Poglut1, B4gat1, Csgalnact1, Gbe1, Has3, Uggt2, Galnt5, Qtgal, Gcnt1, Alg1, B4galt2, Csgalnact2, Dpy19l4, Gys2,
Pygl, Tmtc2, Alg3, Colgalt1, Ugt2b38, Poglut3, Has2, B4galt1, Pofut1, Galnt4, B4galt7, Fut7, Gcnt7, Rfng, Chpf, Mfng, Ext1, Stt3b, B4galt5, Tymp, Ugt1a6a, Pomt1, Galnt16, Fut2, Colgalt2,
B3gat2, Alg9, Uggt1, Mgat4b, Ugt1a9, Dpy19l2, Tmtc1, B3glct, Mgat5b, Qtman, Mgat4a, Has1, Chsy3, B3gat3, Hexb, Galnt12, Ugcg, Pofut3, Galnt9, Galnt18, Ugt1a8, B4galnt4, Ugt2a1, B4galt6, Ugt2b1,
Alg10, Ugt1a7c, Alg11, Extl1, Ugt1a6b, Galnt15, Mgat1, Ugt3a1, Mgat4c, Galnt11, Galnt1, Fut4, Galnt2, Alg2, Pigz, Lalba, Stt3a, Ext2, Ugt3a2, Gys1, Eogt, Ugt1a1, Extl3, Alg5, Gcnt2,
Ugt2b36, Piga, Pigb, Pomgnt2, Dpy19l1, Galnt17, Galntl6, Alg12, Lfng, Galnt7, Fut1, Pigv, Hexa, Mgat2, Ugt2b35, Pygb, Tmtc3, Plod3, Dpy19l3, Mgat5, Galnt10, Gcnt4, Gcnt3, Pygm, Tmem260,
Fut9, Galnt13, B4galnt3, Poglut2, Glt8d1, Ugt2b37, Mgat3, Mgat4d, Ugt2b5, Gba2, Gyg1, Galnt3, B4galt4, Fut8, Epm2a, Chsy1, Pomgnt1, Agl, Mgat4f, Pigm, Large2, Dpm1, Wdfy3, Fut2b, B3gat1,
Extl2, Pomt2, Galnt14, Pigq, Ugt1a5, Ogt, Ugt2a2, Pigp, Pofut4, Ugt1a2, Gba1, Ugt2a3
